Organism: Homo sapiens
Source: Harmonizome dataset Klijn et al., Nat. Biotechnol., 2015 Cell Line Gene Expression Profiles
Set type: cell line
Association: gene-cell line associations by differential expression of gene across cell lines
Measurement: gene expression by RNA-seq

High expression (813):
LOC283922, CD2BP2, TBC1D10B, ARL13A, ZNF771, STUB1, ORC6, PDPR, XPO6, SHCBP1, NCKIPSD, GTF3C1, JMJD8, RHOT2, ELP6, COG8, CHTF18, PDF, SMG1P5, RFWD3, EXOSC6, EIF4A1, PSMD7, VPS4A, GPN2,
PRKAR2A, ADAT1, ZNF747, MRPL28, SENP3-EIF4A1, CC2D1B, NIP7, C19orf47, ATRIP, MTHFSD, S100A3, KARS1, MYLK, ZNF688, RBPJ, PPME1, BCAR1, CENPN, WDR24, GLG1, CCDC86, PIGG, GPS2, NPRL3, FBXO31,
KLHDC4, LBX2, MYLK-AS1, EIF3CL, KRABD2, PDE5A, CFAP45, KDM8, TMEM170A, PTPN23, DNAJA2, MRPL53, LOC645513, ZDHHC16, ADPRS, PSMC4, LOC440028, ELOA, NEURL1, SLC7A11, BAP1, ZNF513, ZNF689, EIF3I, ZNF598,
NETO2, TOP3A, GNG13, TYMSOS, EIF2B2, ZNF785, DDX19A, SNORD99, WDR62, LOC100129215, TYMS, FLOT1, AFG3L1P, DHX37, SF3A1, WDR46, RING1, VPS35, SNORA16A, MIR324, GMPPB, SLC38A2, TRAPPC12, NOC2L, ZFP1,
MTFP1, C2CD3, CSKMT, KPNB1, CCDC157, KIFC3, TIMM8A, DMAP1, POM121C, DND1, SARS2, LLGL1, PPP4R1, TRIM62, HSPA1L, SNORA44, QRICH1, SART1, DPH1, PROSER3, CALHM2, WDR36, EID2B, CSTF2, GFER,
RRP12, RBM23, MOCS2, HCFC1, FITM2, ZNF780A, PFN1, STIP1, MFN2, SCARNA22, SLC7A11-AS1, AJUBA, INTS1, IRAK1, NRGN, C22orf46P, GPR137, MON1B, SNORA64, APLN, KMT2B, PIGW, PAF1, AKT2, GCN1,
SNAPC1, MEA1, KIF4B, CFDP1, PRSS23, ROM1, SNORA57, NEXN-AS1, LOC100506596, CMC2, TMEM115, UTP4, ANKRD50, SLC9A5, MAPK7, MYO18A, RBM42, ADRM1, SERINC2, OVCA2, VAMP5, CIAO3, AP5S1, BNIP3, MIR4690,
POLE4, DISP2, KAT5, CTSW, CA9, BLTP1, PLK1, UBE2O, ZCCHC14, THAP8, CCNF, WDR55, TIMM10, SNORD55, LONP2, TCF19, STIMATE-MUSTN1, SUPT6H, TEDC2, CLSPN, LOC644762, SF3B3, AFG2A, POC1A, HIF1AN,
PSMC3IP, SMG6, MRM2, SNORD60, GTSE1, MTSS2, NRM, RNASEH2C, IMPDH2, DHX16, LOC646021, EMC8, RBM20, HARS2, SNHG12, TCHP, NGDN, DRG2, CDC42EP3, ELAC2, TMEM158, EID2, PSMC3, TRIM23, FANCM,
SNORA50C, CCDC142, AKAP10, AMIGO3, BAG6, HARS1, CDCA8, MRPL43, SNORA10, USP19, FTSJ3, RRP8, NCDN, PGK1, MINPP1, TANGO6, ZNF35, URB1, RANGAP1, PIWIL4, SNORD12, ZC3HAV1L, MTCL2, NCAPH2, DCTN1-AS1,
MUTYH, EIF3C, HIPK2, PPP4R1L, DHX38, PRDM10-DT, SYNJ1, LPIN2, SLC35A4, LAMB1, ABCC11, UBR4, CATSPER1, MED29, IKBKG, AGO3, LINC02693, PDCD11, NHERF2, ANTKMT, BCL7B, B3GNT9, LOC100287944, SNORA67, NOB1,
ARIH2OS, EIF6, ASXL1, GBF1, KIF7, ARHGDIA, WDR54, TEDC1, MIR590, ALKBH5, OGFOD1, IL11, TNIP2, SPINDOC, HAUS5, MT2A, SNORD96A, TAF6L, SLC25A35, DDX54, TACC3, RRP36, MTG1, OGFRL1, SNORA48,
AKT1, FBXL13, POLR2C, MIR3661, SNORA61, BLTP2, FHL1, ACTR8, CD44, DBF4B, DHX30, COL7A1, RNASEH1, ERLIN1, ATAD3B, TBCB, PRRC2A, LCOR, PRPF8, SCO1, INTS11, SNORA73A, MKI67, NPHP3-AS1, PLK4,
TCEAL3, EPAS1, EBNA1BP2, AURKAIP1, F3, PDE12, ZNF780B, RANGRF, TMEM39B, MAP3K14, TNRC6A, ATAD3A, NBPF3, SNORD104, TBXAS1, DYNC1LI2, TSR1, ARL2-SNX15, PHKB, TUBG1, NME6, ERAL1, SRSF4, UBE2J2, ZBTB17,
TEX261, CFL1, SNORD14E, FLII, WWP2, SNTB2, DLK2, HDIP1, TXLNA, SNX15, NEDD4, EIF2B1, EIF1AD, SCAND1, SLC9A6, CAV1, HSPA1B, SLFNL1, ANLN, RAD54L, FLJ37201, SNORA23, TRMU, EP400, HAUS7,
MMS19, PDHX, MRPS34, MCM5, ZNF764, SPAG5, KIF4A, BTN2A1, CDCA5, DBIL5P, MAP7D3, TRAF7, RTCB, E2F4, GPR75, C11ORF48, PCNT, NPB, SHROOM1, ZNF573, TWNK, SZRD1, NEIL3, PGP, ZNF585A,
NCAPD3, LARS2, VAMP7, MGAT2, DCTPP1, CCNA2, PRMT5, WDR6, WDR73, SPATA1, POLA2, SNORD101, GNL1, XRCC3, H2AX, PGAM1, PITPNB, INCENP, RNASEH1-DT, SMTN, WDR59, SNORD74, ESS2, DYNC1LI1, RPUSD1,
TERF2IP, PPM1G, HPCAL1, BTRC, GTF2A1, AFG3L2, PRADC1, PSMC5, SNX19, PITPNM2, PHAF1, GANAB, ATMIN, SNORD14C, PINK1, TUBB6, THOC5, COASY, C12orf43, CEP250, CPLANE2, FAHD1, NEURL4, SENP3, DDRGK1,
FAAP24, LHB, DHFR, LOC389247, ACO1, PUSL1, CENPO, THAP11, PEX39, CHD9, EID3, ZGPAT, DVL2, LOC439994, MIR3934, EDC4, MUL1, LOC257396, NUDT22, EIF3A, RAVER1, ACSL4, LOC100507547, E4F1, ZNF875,
RCC1L, POM121, CENPI, DPH2, SNORA71B, RNF123, SLC10A3, PITPNA-AS1, HSPA1A, LOC100506499, CCDC137, GOLGA3, LOC100132287, TMEM201, RPLP0, THTPA, LOC100507306, FAM3A, RTL8B, DPF1, SRPRA, TNPO1, SH3BP2, CDCA4, PRKCE,
DNAJC30, CAMTA2, NABP1, SSR4P1, PIF1, GPS1, LINC00265, ZPR1, HTATSF1P2, RAPGEF2, NF1, PSMD8, SLC12A8, SNORA71C, MTRF1L, USP46, GOLGA6L5P, ADM, KLHL18, LOC100130172, CUL9, PCNX3, TTC31, PIMREG, IK,
LEMD2, SNORA6, CCDC85B, MAP7D1, TSSC4, MRPL52, SACK1G, OGG1, PRMT5-AS1, PPP1R35, FCGBP, KIFC1, ANKFY1, C16orf95, USP22, TIMM10B, TRMT61A, MPHOSPH9, SPECC1, MSANTD2, THBS1, PPIF, C6orf47, TBC1D24, PTGDR2,
ENG, CTDNEP1, NT5C3B, SPAG4, PNPLA6, NR2F1, GPX1, PSMD9, ASCC2, SNORD52, LOC652276, C8orf58, RRM2, GABARAPL2, PITX1, LOC145694, SNAI1, SNORA21, TRIM41, DNAH6, TOMM22, ALKBH4, ROMO1, R3HCC1L, LOC100506282,
SUPT5H, SNORD49A, POFUT4, BRF1, GORASP1, TMEM234, GEMIN6, SDHAF1, RTN4, WDR1, PSMB5, ALDOC, SF3B2, PHF23, SNORD17, SNORD95, RILPL2, FXR2, DOCK10, SLX4, SNORD48, HIF1A, MFAP4, NLE1, OGFR,
SMYD4, EIF3G, TRMT2B, CIDECP1, CAPN15, CCDC14, EMILIN1, GTPBP6, DCTN1, TAF9, TMEM223, EIF2B4, NECTIN3, SNORD14D, CFAP73, SBF1, DGCR6L, MAD1L1, MYBBP1A, DALRD3, GEMIN4, ENOSF1, GLT8D2, CDK11B, ADORA2B,
SLC26A6, C1orf122, ACTR1A, SLC4A1AP, UGCG, MEPCE, FZD2, MTCL1, NDC80, KRT10, MRM1, BRPF3, RTL8A, ERAP2, MT1X, FANCA, RBM14, SLC12A4, EIF3F, IGFLR1, ABCF1, POMZP3, HPS6, FYCO1, KIF18B,
RRAGA, BANP, LAT, MPI, PDP2, G6PD, PLCG1, GTSE1-DT, MLH1, URAHP, MTG2, SMCHD1, ARHGEF18, ZNF530, WRAP53, PRKAR2A-AS1, HEG1, ATP10D, HERC3, SEC23IP, MIR3176, LRRC47, TPM2, LNPEP, BOD1L1,
TMCO4, SKIC2, SLC25A38, EIF5A, SLC2A1, PXN-AS1, ACAD8, FEN1, NUDC, POLR3K, PANK2, RCC1, LBX2-AS1, VARS1, NIN, POFUT1, EXOC3-AS1, TREX1, TRIM66, UFSP1, MPG, SNORD103B, RXRB, RASA1, MED8,
E2F7, TM4SF19, EML3, SRRT, FBF1, MICAL2, MIR564, LRWD1, PNPLA3, CENPB, GCSH, ALKBH1, SNORA55, MLKL, GNAI2, UBE2Q2P1, AOC2, HDAC8, ZNF48, POLR2I, SERTAD1, GFOD2, PEF1, IFRD2, ZNF599,
NUBP2, SLAIN2, MLX, SNORD43, ARL2, MIR3655, ZSCAN20, GRPEL1, LOC100128288, RPA1, CPSF7, CCDC12, NONO, HMBS, TIGD6, GALE, YWHAEP1, PPP1R18, ELF4, STX1B, TOE1, PSMD6, DDX19B, HK2, MATCAP2,
SNORA17B, RER1, TADA3, UNC45A, BCL2L2, CENPA, UQCC5, BATF3, PTGR1, LMF2, SLC66A1, LRRC37BP1, MAVS, ROBO3, NDUFV2, ZNF595, PPT2, ELMOD3, ATP2A2, FKRP, PGF, TERT, CCDC71, SMARCA5-AS1, PPRC1,
ENO1, EXOG, PDAP1, CPTP, MIR4793, PRDM15, CARHSP1, CNTF, CDC20, SLC5A10, TNS2, DRAP1, PRR5L, SCO2, BLOC1S4, MRFAP1, NFS1, ABHD5, ELL2, BDNF-AS, NFRKB, TUBB, CTU2, SNIP1, ELOVL1,
GPATCH3, POTEF, NHLRC2, HASPIN, KATNIP, DUS3L, RPP40, IQCC, PXN, CENATAC, TMED1, IKBIP, UNG

Low expression (726):
MKNK1-AS1, MRPL45P2, RNR2, MKNK1, MT-TE, EHHADH, LOC389906, DYNLT3, MAP3K13, MT-TN, NR4A2, STX17, MT-ATP6, CCDC191, MT-CO2, ZNF766, EFCAB13, MT-ATP8, EHHADH-AS1, CCDC71L, CDRT4, MIR570, STK38L, MTRNR2L2, SDHAF4,
MT-ND6, MT-CO1, MIR548D1, FAM241A, WAC, MLLT3, RNF149, COMMD2, GGPS1, GRIP1, ERP44, C21orf91, LYRM1, PTER, CHMP2B, TAB2, DYRK2, EXO5, PXYLP1, EIF5A2, ANKEF1, SLC2A8, LARP4B, CCDC7, PPIL3,
ATP6AP1L, TTC13, BAIAP2L1, HDAC4, E2F5, ZFP69, TRAPPC6A, CLTRN, TPBG, CCDC122, ONECUT2, SCAF8, SPATA17, ZDHHC11B, TNFRSF11A, SLC33A1, FOCAD, GRTP1, C3orf38, SNAI3, MSRB2, ABI1, RPGRIP1, GGACT, MT-TP,
EPC1, LRIF1, ITGA9, VRK2, EMC2, ATP5F1C, IDI2, KATNA1, RRP15, EIF1AX, MIR570HG, IRF2BP2, COX6C, MLLT10, ZRANB3, SEC61A2, MT-TA, PIERCE2, SLC39A10, C5, TVP23C, HTATIP2, RAB18, ZNF761, APLF,
TTC12, TFB1M, NUP43, MT-TC, MT-TY, PTP4A3, MT-ND5, MTPAP, TMEM52, NIPSNAP3B, UTP14C, SMC1B, ARIH1, COPZ1, IFT80, PCMT1, ZNF765, TRIM59, SARNP, PTPN3, PDIA5, BMP8B, KRABD5, LCA5L, ABLIM2,
ZSCAN30, TMEM117, WDR31, PPIL4, NUDT5, RABL3, GORASP2, DRAM2, SEC62, IMMP2L, TVP23C-CDRT4, ITPKC, LOC100505991, WASHC5, ICA1, ANGPTL4, CGGBP1, FUT4, DNAH7, BBS5, MIR548AA1, UPF2, WDSUB1, MIR1279, PCMTD1,
DCAF6, WWP1, RHBDD1, FUT2BP, RAB3D, TMTC4, SLC25A24, ZNF252P, ARID3C, LACC1, EMILIN3, NKPD1, TTLL1, B3GALNT2, ARPP19, MARCHF2, PPIG, LRTM3, ATP6V1E2, MT-TL1, GDI2, ZNF713, STX6, MEGF6, LOC100506257,
STPG1, CTSK, DCAF10, SLU7, SH3YL1, SUMO1, CLCN5, EIF2S3, PRR5-ARHGAP8, ZFAND5, UBXN4, MELTF, SLC25A23, ODR4, TMEM185B, OCIAD2, ZNF862, MGST3, TRAK1, TEC, CCNY, PROSER2-AS1, SSR3, DKFZP586I1420, SMYD3,
SPTLC2, CARMIL1, TMEM260, LOC729088, SLC9A7, PPP2R1A, DFFB, SLC60A1, H2AJ, SLC10A5, MFF, ACTRT3, KCNQ1, LRRC8B, PPA2, LOC286367, PEX2, RAB5B, MT-ND4L, ZNF425, CUL2, CFLAR, PCBD1, GOLM2, KRCC1,
DNAJC10, H1-0, ZNF117, LAMP3, ARHGAP12, KLHL9, STAU2, ANKRD46, ENTPD3, YME1L1, TAB3, KCNC4, SLC19A2, SLC51A, TBL1XR1, KLHL24, FAHD2CP, COPA, MTX2, RAB2A, VANGL1, DNAH10, PAK2, DCLRE1C, DGAT2,
CFAP206, KRAS, KHNYN, PMVK, LRRC56, RBIS, MAP3K15, ARL5B, EPRS1, MIR600, AP5M1, N4BP3, SIGIRR, PPIE, UQCRB, LOC100129484, TAS2R68P, B4GALNT3, CNOT2, COP1, SYCP2, PIGZ, SLC2A12, STAM, ACER2,
CHP1, ADAMTS13, YAF2, RBM17, NDUFB4, ATP1A1-AS1, USP6NL, NUCB1, THAP2, COMMD6, GRAMD4, ATP6V1G1, ABHD3, MT-TV, NPIPB11, COMMD3-BMI1, MUC3B, LRRC37A6P, MT-TW, DENND6B, PRPF38B, PLIN2, R3HDM2, KANSL1L, AP3M1,
CACNA1H, TSN, CTSZ, PRKAR1B, ATP1A1, FBH1, RABGAP1L, CYP27A1, CDK18, ATP6V1H, MUC3A, ZNF280D, SPHAR, PRR5, CCDC125, POLR2K, AIFM3, PSKH1, PHOSPHO2, LAMTOR2, N4BP2L2, MARCHF7, ATG4B, DPH6-DT, RIDA,
ZC3H11A, RND2, MSL3B, LOC100129534, TEX9, REV1, IMPA2, PPM1J, GPR160, GCSHP3, RNF207, BCKDHA, CAMK2B, CYRIB, TMEM68, SDHAP3, DEPTOR, CFLAR-AS1, EXD3, HSPA14, DOCK5, METTL25, ARL5A, SLC44A1, SIDT1,
MTSS1, CIRSR, MYC, VPS26A, ANKRD6, PDIA3, DNAJC1, MARK4, BCLAF3, VMO1, ARFGEF1, CLMN, TSC1, MIR423, LYRM9, NAAA, SWT1, DICER1-AS1, FANCL, C8orf44, KIF27, GPAT2, NIPSNAP3A, MIR4461, CEACAM1,
MTDH, ATP6AP2, N4BP2L1, EIF3E, CCDC175, GINM1, FBXO34, NDUFA3, SYBU, RAB9A, SMPD5, CREM, TOMM20, ZNF296, TMTC2, AP1S3, SH3BGR, PYCR1, SPACA9, TFDP2, SGPL1, COMMD3, WAC-AS1, PNRC1, INSIG2,
OPA1, WEE2-AS1, SOX4, CA14, ZNF639, RPRD1A, SERP1, KLHDC9, SLC22A23, LATS1, DOP1B, COX5B, FBXL4, RBAKDN, MEIG1, PROSER2, PMEL, SEPTIN2, SDCCAG8, CTDSP2, RPL35A, NET1, PWWP2A, TSNARE1, DCUN1D1,
MIS18BP1, ABCA12, LOC100506459, ANKRD19P, CCDC112, SIAH2, EIF5B, MRPL13, MEF2D, ME1, BTG2, RARRES1, OXR1, SAT1, RUSC1-AS1, NODAL, GTF2E1, PIP4K2A, MYO1B, ST6GAL1, PKP4, FSAF1, CDH23, PHYH, TMEM81,
HCG11, VPS8, CYBA, FDPS, SDR39U1, PKP2, CDNF, PPP1R7, WNT2B, AK8, SLC17A5, SMAD1, BMI1, ARF1, EIF4EBP2, DNAH14, ZNF189, RMP64, ADCY5, COX16, MUC20, PRG4, ZNF37BP, RAB11FIP1, DAAM1,
SBSPON, METTL21A, ZNF837, RSU1, TBX19, GHDC, PTGES, BAIAP2L2, HESX1, MT-TF, LOC728613, CRIP1, CTPS2, DNAJC19, UBE2Q1, SINHCAF, LDAF1, KIN, CYB5R2, LMF1, GALNT6, RNF32, ZMYM2, ZNF488, ENY2,
LYSMD4, QTRT2, DERL1, NDUFB3, GNRHR, SF3B1, PTK2B, OSGIN2, UCK2, MBD5, TUG1, ZNF845, COG2, RNF139, SYF2, PUS10, CFAP157, ACTR10, H2BC13, LINC00342, SACK1D, SMIM19, ZFHX2, GARNL3, EIF3H,
MRPS35, DNM1L, COA5, LINC02210, FHIT, LAMTOR3, DENND1A, NUP133, NBR2, MTRES1, LOC654841, COLGALT2, CDHR2, LOC283038, STKLD1, CALCOCO1, YPEL2, MFAP2, RNF19A, SKIL, POPDC2, RAB3GAP2, SPATA6L, ZMYND11, LOC100653137,
PSEN1, GLCCI1, CLYBL, OSGEPL1, PAXX, GREB1L, CCDC162P, SETDB1, KCTD3, ZDHHC1, MITD1, DAZAP2, ATR, ST6GALNAC2, MOB4, TMEM8B, SPATA7, ABLIM1, BAZ2B, OFD1, GEMIN8, FBXL2, IQANK1, SDHC, GPR35,
MT-TS1, UFM1, MVB12B, CABYR, MTRNR2L1, PIGX, TPD52L1, PRKAB2, ARHGAP21, QDPR, GOLPH3L, TBC1D4, RPP38, CBLN3, DYNC2I1, ESPN, ATP6V1C1, CDC123, HHEX, DUSP16, LOC100335030, EEIG1, ARL8A, SDHAP2, ZNRF2,
METTL8, RMND5A, ENDOD1, TRMT10A, DESI2, CAMKK2, EPHA10, ARHGEF9, DHRS4L1, PPHLN1, FLAD1, SCNM1, ANKRD16, RPS15A, TNFAIP8L2-SCNM1, ARL9, TANK, TSEN15, UBE2W, LINC00641, B3GAT2, FAHD2B, ATP6V1E1, ACAP2, DENND11,
PAOX, ALG1L2, CELSR2, DHRS1, NEBL, KCNMB3, AGFG1, FBXO28, EAPP, RANBP17, JTB, MPZL1, SIM2, COG7, RAB4A, LRP5, RRAGB, NKD2, FAM81A, FAIM, RPS24, ZNF396, RAB3GAP1, LOC100506679, HGD,
RFK, BRI3, SRP9, IQCK, PIERCE1, CBY3, SNN, KIF5B, LOC100507291, LGR4, TRIQK, HSD17B8, ADCK1, LPIN3, PCSK6, MIR600HG, ZNF251, CCDC148, DECR1, SVIL, ZNF770, MMP15, PHKA2-AS1, HOOK1, GNRHR2,
MYNN, ST13, ATP11B, ZSCAN16, ETFBKMT, NSUN6, SLC39A11, RIMS3, ATP9B, OTUD1, KLF13, GMFB, BST1, SCAMP1, MIPEP, SLC44A2, UBE2F, TLK1, AGTPBP1, SREK1IP1, NAPEPLD, NBPF14, TFCP2, WDR37, PKD1L3,
MFAP3L, TMEM41A, FOS, NMRK1, ATP8B5P, ZDHHC13, KLF3, TMEM183A, OIP5-AS1, U2SURP, BPNT1, PRPF40A, MRPL30, LPCAT2, MRPL44, GPM6B, DCST2, HEATR4, HEXA-AS1, CFAP210, SEC22A, CBLB, CPNE3, CORO7-PAM16, ZNF564,
RHPN1

Set: LN-18
Human brain, cerebrum; right temporal lobe, glioblastoma; glioma; grade IV cell line; established from a 65 years old white male. (BRENDA Tissue and Enzyme Source Ontology, BTO_0002005)
